Organism: Homo sapiens
Source: miEAA, NPInter mature

microRNAs (1):
hsa-miR-15b-5p

microRNA set: IFIH1
